Organism: Mus musculus
Source: Gene Ontology annotations
Aspect: molecular function
Evidence codes: IBA biological aspect of ancestor; IDA direct assay; IEA electronic annotation; IMP mutant phenotype; ISA sequence alignment; ISO sequence orthology; ISS sequence or structural similarity; NAS non-traceable author statement

Genes annotated directly (15):
- Large1 (LARGE xylosyl- and glucuronyltransferase 1): enables, NAS PMID:12925572; IMP (occurs in heart) PMID:25138275; IMP (occurs in brain) PMID:25138275; IMP (occurs in metanephros) PMID:25138275; 2 more
- Mgat4a (mannoside acetylglucosaminyltransferase 4, isoenzyme A): enables, IDA PMID:24619415
- Extl3: enables, IEA; ISS; IBA; ISO
- Chpf (chondroitin polymerizing factor): enables, IMP PMID:22952769
- Large2 (LARGE xylosyl- and glucuronyltransferase 2): enables, IMP (occurs in metanephros) PMID:25138275; IEA
- Fut8 (fucosyltransferase 8): enables, ISA PMID:10902914
- Ext2: enables, IEA; ISO
- A3galt2 (alpha 1,3-galactosyltransferase 2): enables, IBA; ISO
- Mgat3 (mannoside acetylglucosaminyltransferase 3): enables, IDA PMID:24619415; IBA
- Mgat4b (mannoside acetylglucosaminyltransferase 4, isoenzyme B): enables, IDA PMID:24619415
- B3glct (beta-3-glucosyltransferase): enables, IDA (part of protein O-linked glycosylation via fucose; occurs in endoplasmic reticulum membrane) PMID:33909046; IEA
- Pgap4 (post-GPI attachment to proteins GalNAc transferase 4): enables, IEA; ISS; IBA; ISO
- Chsy1 (chondroitin sulfate synthase 1): enables, IMP PMID:22952769
- Mgat5 (mannoside acetylglucosaminyltransferase 5): enables, IDA PMID:24619415
- Ext1: enables, IMP PMID:10926768; IEA

Genes annotated directly: enables, IEA (40):
- Alg11 (ALG11 alpha-1,2-mannosyltransferase)
- Alg12 (ALG12 alpha-1,6-mannosyltransferase)
- Alg2 (ALG2 alpha-1,3/1,6-mannosyltransferase)
- Alg9 (ALG9 alpha-1,2-mannosyltransferase)
- B4galt1 (UDP-Gal:betaGlcNAc beta 1,4- galactosyltransferase, polypeptide 1)
- B4galt2 (UDP-Gal:betaGlcNAc beta 1,4- galactosyltransferase, polypeptide 2)
- B4galt3 (UDP-Gal:betaGlcNAc beta 1,4-galactosyltransferase, polypeptide 3)
- B4galt4 (UDP-Gal:betaGlcNAc beta 1,4-galactosyltransferase, polypeptide 4)
- B4galt5 (UDP-Gal:betaGlcNAc beta 1,4-galactosyltransferase, polypeptide 5)
- B4galt6 (UDP-Gal:betaGlcNAc beta 1,4-galactosyltransferase, polypeptide 6)
- B4galt7 (beta-1,4-galactosyltransferase 7)
- C1galt1 (core 1 synthase, glycoprotein-N-acetylgalactosamine 3-beta-galactosyltransferase, 1)
- Eogt (EGF domain specific O-linked N-acetylglucosamine transferase)
- Extl1
- Extl2
- Gcnt1 (glucosaminyl (N-acetyl) transferase 1, core 2)
- Gcnt2 (glucosaminyl (N-acetyl) transferase 2)
- Gcnt3 (glucosaminyl (N-acetyl) transferase 3, mucin type)
- Gcnt4 (glucosaminyl (N-acetyl) transferase 4, core 2 (beta-1,6-N-acetylglucosaminyltransferase))
- Gcnt7 (glucosaminyl (N-acetyl) transferase family member 7)
- Glt1d1
- Glt8d1
- Glt8d2
- Gxylt1 (glucoside xylosyltransferase 1)
- Gxylt2 (glucoside xylosyltransferase 2)
- Gyg1 (glycogenin 1)
- Lfng (LFNG O-fucosylpeptide 3-beta-N-acetylglucosaminyltransferase)
- Mfng (MFNG O-fucosylpeptide 3-beta-N-acetylglucosaminyltransferase)
- Ogt (O-linked N-acetylglucosamine (GlcNAc) transferase (UDP-N-acetylglucosamine:polypeptide-N-acetylglucosaminyl transferase))
- Piga (phosphatidylinositol glycan anchor biosynthesis, class A)
- Pigb (phosphatidylinositol glycan anchor biosynthesis, class B)
- Pigz (phosphatidylinositol glycan anchor biosynthesis, class Z)
- Pomgnt2 (protein O-linked mannose beta 1,4-N-acetylglucosaminyltransferase 2)
- Qtman (queuosine-tRNA mannosyltransferase)
- Rfng (RFNG O-fucosylpeptide 3-beta-N-acetylglucosaminyltransferase)
- Tymp (thymidine phosphorylase)
- Ugcg (UDP-glucose ceramide glucosyltransferase)
- Xxylt1 (xyloside xylosyltransferase 1)
- Xylt1 (xylosyltransferase 1)
- Xylt2 (xylosyltransferase II)

Genes annotated directly: enables, IBA (7):
B3galt4, B3galt9, B3gnt5, Ggta1, Glt6d1, Glt6d2, Gltd3

Shown not to apply (1):
- Galntl5 (UDP-N-acetyl-alpha-D-galactosamine:polypeptide N-acetylgalactosaminyltransferase-like 5): enables, ISS

Further genes annotated to more specific terms (205):
6430550D23Rik A4galt A4gnt Abo Agl Alg1 Alg10 Alg13 Alg3 Alg5 Alg6 Alg8 Ankrd66 Aprt Arf4 Arl6 Art1 Art2b Art3 Art4 Art5 B3galnt1 B3galnt2 B3galt1 B3galt2
B3galt5 B3galt6 B3gat1 B3gat2 B3gat3 B3gnt2 B3gnt3 B3gnt4 B3gnt6 B3gnt7 B3gnt8 B3gnt9 B4galnt1 B4galnt2 B4galnt3 B4galnt4 B4gat1 Chpf2 Chsy3 Colgalt1 Colgalt2 Csgalnact1 Csgalnact2 Dpm1 Dpm2
Dpy19l1 Dpy19l2 Dpy19l3 Dpy19l4 Epm2a Fut1 Fut2 Fut2b Fut4 Fut7 Fut9 Galnt1 Galnt10 Galnt11 Galnt12 Galnt13 Galnt14 Galnt15 Galnt16 Galnt17 Galnt18 Galnt2 Galnt3 Galnt4 Galnt5
Galnt6 Galnt7 Galnt9 Galntl6 Gba1 Gba2 Gbe1 Gbgt1 Glt28d2 Gys1 Gys2 Has1 Has2 Has3 Hexa Hexb Hprt1 Lacc1 Lalba Mgat1 Mgat2 Mgat4c Mgat4d Mgat4e Mgat4f
Mgat5b Mtap Nampt Neurl4 Parp1 Parp10 Parp11 Parp12 Parp14 Parp16 Parp2 Parp3 Parp4 Parp6 Parp8 Parp9 Pigm Pigp Pigq Pigv Pigyl Plod3 Pnp Pnp2 Pofut1
Pofut2 Pofut3 Pofut4 Poglut1 Poglut2 Poglut3 Pomgnt1 Pomt1 Pomt2 Potefam3a Ppat Pygb Pygl Pygm Qprt Qtgal Qtrt1 Qtrt2 Rxylt1 Sirt2 Sirt4 Sirt6 St3gal1 St3gal2 St3gal3
St3gal4 St3gal5 St3gal6 St6gal1 St6gal2 St6galnac1 St6galnac2 St6galnac3 St6galnac4 St6galnac5 St6galnac6 St8sia1 St8sia2 St8sia3 St8sia4 St8sia5 St8sia6 Stt3a Stt3b Tiparp Tmem260 Tmtc1 Tmtc2 Tmtc3 Tmtc4
Tnks Tnks2 Uggt1 Uggt2 Ugt1a1 Ugt1a2 Ugt1a5 Ugt1a6a Ugt1a6b Ugt1a7c Ugt1a8 Ugt1a9 Ugt2a1 Ugt2a2 Ugt2a3 Ugt2b1 Ugt2b34 Ugt2b35 Ugt2b36 Ugt2b37 Ugt2b38 Ugt2b5 Ugt3a1 Ugt3a2 Ugt8a
Umps Upp1 Upp2 Wdfy3 Zc3hav1

GO term: glycosyltransferase activity
Catalysis of the transfer of a glycosyl group from one compound (donor) to another (acceptor).
Identifier: GO:0016757
Synonyms: transferase activity, transferring glycosyl groups; transglycosidase activity; transglycosylase activity
Parent terms: is a transferase activity
Child terms with annotated genes: UDP-glycosyltransferase activity (152); sialyltransferase activity (21); hexosyltransferase activity (195); pentosyltransferase activity (57)
